microRNA set: GO0019432 triglyceride biosynthetic process
Species: Homo sapiens
Database: miEAA, miRWalk GO mature

microRNAs (88):
- hsa-miR-218-5p
- hsa-miR-193b-3p
- hsa-let-7c-5p
- hsa-miR-320b
- hsa-miR-106b-5p
- hsa-miR-1229-3p
- hsa-miR-215-5p
- hsa-miR-340-5p
- hsa-miR-148b-3p
- hsa-miR-2110
- hsa-miR-10a-3p
- hsa-miR-27a-3p
- hsa-miR-21-5p
- hsa-miR-16-5p
- hsa-miR-92a-3p
- hsa-miR-324-3p
- hsa-miR-130b-5p
- hsa-miR-142-3p
- hsa-miR-149-5p
- hsa-miR-30b-5p
- hsa-miR-92b-3p
- hsa-miR-100-5p
- hsa-miR-155-5p
- hsa-miR-19b-3p
- hsa-miR-30a-5p
- hsa-miR-877-3p
- hsa-miR-335-5p
- hsa-miR-24-3p
- hsa-miR-10b-5p
- hsa-miR-423-5p
- hsa-miR-769-3p
- hsa-miR-221-3p
- hsa-miR-30c-5p
- hsa-miR-103a-3p
- hsa-miR-181a-5p
- hsa-miR-204-5p
- hsa-miR-10a-5p
- hsa-miR-124-3p
- hsa-miR-877-5p
- hsa-miR-18a-3p
- hsa-miR-186-5p
- hsa-miR-101-3p
- hsa-miR-1303
- hsa-miR-1-3p
- hsa-miR-17-5p
- hsa-miR-339-5p
- hsa-miR-375-3p
- hsa-miR-210-3p
- hsa-miR-484
- hsa-miR-191-5p
- hsa-miR-183-5p
- hsa-miR-222-3p
- hsa-let-7b-5p
- hsa-miR-211-5p
- hsa-miR-26a-5p
- hsa-miR-615-3p
- hsa-miR-128-3p
- hsa-miR-324-5p
- hsa-miR-7-5p
- hsa-miR-34a-5p
- hsa-miR-132-3p
- hsa-miR-326
- hsa-miR-1260b
- hsa-miR-769-5p
- hsa-miR-744-5p
- hsa-miR-15a-5p
- hsa-miR-423-3p
- hsa-miR-942-5p
- hsa-miR-27b-3p
- hsa-miR-125b-5p
- hsa-miR-15b-5p
- hsa-miR-197-3p
- hsa-miR-93-5p
- hsa-miR-192-5p
- hsa-miR-331-3p
- hsa-miR-93-3p
- hsa-miR-296-3p
- hsa-miR-378a-3p
- hsa-miR-361-5p
- hsa-miR-138-5p
- hsa-miR-29a-3p
- hsa-miR-1226-3p
- hsa-miR-455-3p
- hsa-miR-874-3p
- hsa-miR-652-3p
- hsa-miR-26b-5p
- hsa-miR-1268a
- hsa-miR-17-3p
